Organism: Homo sapiens
Source: ChEA3, GTEx co-expression library
Content: the 300 genes whose expression follows the factor's most closely across GTEx samples

Co-expressed genes (300):
RAD51-AS1, ZNF862, TRIM52, ACBD6, DFFB, ZNF211, PNISR, ZNF767P, DDX17, ZNF493, ZNF776, LINC01089, MTERF4, ANKRD49, TUBGCP6, OSGEP, GIT2, ANKZF1, ZNF506, MSANTD2, MRNIP, MUTYH, TIA1, PSMA3-AS1, CAPN10-DT,
KIN, ZNF37BP, RPL32P3, GOLGA8A, SNRNP70, ZNF606, PRANCR, CCNL2, RBM39, ZNF140, LUC7L3, POGZ, ZNF671, MED23, C10orf95-AS1, RXRB, CLK2, PRPF3, ZNF33A, ZNF814, ZNF439, RBM10, AP4B1, ING5, AFG3L1P,
ZNF175, ZNF37A, MCM3AP-AS1, MHENCR, TRMT10B, STX16, ZNF133, TRMT9B, CROCCP3, ING3, GGA2, LUC7L, ZNF780B, C2CD5, CRYGS, PAPOLG, GOLGA8B, CTC1, SLC35E2B, OGT, ZNF785, PRPF38B, AP1G2, RBM5, NEIL1,
USP49, MIR4453HG, ZKSCAN7, USP3, TMEM260, WBP1, ZNF551, ZNF549, ZNF419, ZNF334, KMT5B, ZNF248, ING4, PAN2, NSUN5P1, MZF1, PAN3, EZH1, ZNF169, ZFP14, ZMYM6, ZNF418, SH3BP5-AS1, ZNF75A, PCED1A,
ZNF780A, ATM, ZNF445, RBCK1, ZSCAN26, DDX56, EPM2AIP1, TSC1, ZNF83, ZNF337, FAM13A-AS1, ZNF417, CHKB, ZNF76, SYNE4, ZNF32-AS1, ZSCAN30, FAAP100, CDK5RAP3, RSRP1, CLUHP3, PPP1R3E, TMEM147-AS1, MSL1, ZNF251,
PWWP2A, PMS2P3, MFSD8, WDR33, SPIN3, ZNF224, ZNF253, GLCCI1, USP48, GHDC, NKTR, SUPT7L, LENG8, DDX39B, LDLRAP1, PRPF39, PAXBP1, SFI1, TTC14, NSD3, SRSF5, ZNF226, DMTF1, ABCC10, ZNF605,
HINFP, ITFG2, ZNF740, AHSA2P, AGAP6, HNRNPA1L2, LINC01772, PBX2, MAMDC4, CIRBP, UNKL, ZNF737, WDR6, FCSK, ZBTB46, ZNF14, DEF8, SH2B1, CREBZF, ZNF789, ZNF252P-AS1, CEP295, TYK2, CCDC57, ZNF585B,
THOC1, ZNF254, ZRANB2, ZNF235, ZNF594, KCNC3, AKT2, TPCN1, CCNT2, ZNF250, CXXC1, PRKCZ-AS1, ASB16-AS1, ZNF630, AP4B1-AS1, MARCHF9, ZNF638, DNAJC3-DT, VPS16, IDUA, RIC3, RNPC3, E2F5, TTC17, METTL3,
RGL2, SF3B1, TNRC6A, DPH7, TAFAZZIN, DMAP1, PPWD1, BCLAF3, QSOX2, HEXD, ZC3H11A, CLK4, KRABD4, PISD, ZNF284, OFD1, ZBED5, BRICD5, CELF1, EME2, ZNF540, TAS2R14, ZMAT1, ZNF816, EPC1,
NPRL2, ZBTB25, SEC24B-AS1, ZNF528, PATZ1, ZNF589, KMT2A, LHX4, PAXIP1-DT, PHF12, PNN, THUMPD3-AS1, ZNF7, TYW5, MDM4, RAB37, TMEM120B, ZNF497, WDR73, POLM, KDM4C, PABPC1L, C8orf44, WDR59, SLC75A1,
ATN1, SLC25A27, RBM33, ZFAND2B, CABIN1, ZNF90, RBM26, ARGLU1, TMEM175, SAFB2, KLF3-AS1, PPOX, MAML1, RNF146, ZNF486, USP20, ZNF335, RBM4B, ZNF484, LEMD2, PRR14, TRIM27, EPOR, HECTD4, CPSF6,
CUL7, CLDN9, INTS6L, SETD5, ARVCF, PSMB7, BICRAL, ZNF655, CPSF7, ZNF841, CEP95, ZNF875, MTERF2, SRSF11, CDK13, UHRF2, ZCCHC8, RSBN1L, PTPN18, RHOT2, LINC00173, POLI, SEC31B, ABCD4, ZNF763

Transcription factor: ZNF182 (zinc finger protein 182)
